Organism: Homo sapiens
Source: Enrichr library GO Biological Process 2026
Set type: genes annotated to a Gene Ontology biological process
Resource: http://www.geneontology.org/

Genes (49):
- PTPRC (protein tyrosine phosphatase receptor type C)
- NEUROD2 (neuronal differentiation 2)
- SLC8A2 (solute carrier family 8 member A2)
- CMKLR1 (chemerin chemokine-like receptor 1)
- PDGFRA (platelet derived growth factor receptor alpha)
- P2RX5 (purinergic receptor P2X 5)
- CLEC7A (C-type lectin domain containing 7A)
- FKBP1B (FKBP prolyl isomerase 1B)
- PLEK (pleckstrin)
- P2RX3 (purinergic receptor P2X 3)
- P2RX4 (purinergic receptor P2X 4)
- HAP1 (huntingtin associated protein 1)
- TREM2 (triggering receptor expressed on myeloid cells 2)
- EDN2 (endothelin 2)
- CCL4 (C-C motif chemokine ligand 4)
- CCL3 (C-C motif chemokine ligand 3)
- LACRT (lacritin)
- INPP5A (inositol polyphosphate-5-phosphatase A)
- GPR62 (G protein-coupled receptor 62)
- PTPRJ (protein tyrosine phosphatase receptor type J)
- APP (amyloid beta precursor protein)
- TMBIM4 (transmembrane BAX inhibitor motif containing 4)
- PRKACA (protein kinase cAMP-activated catalytic subunit alpha)
- LRRK2 (leucine rich repeat kinase 2)
- PRNP (prion protein (Kanno blood group))
- SLC24A4 (solute carrier family 24 member 4)
- CDH13 (cadherin 13)
- GRM5 (glutamate metabotropic receptor 5)
- RAMP3 (receptor activity modifying protein 3)
- NMUR1 (neuromedin U receptor 1)
- RIT2 (Ras like without CAAX 2)
- RGN (regucalcin)
- PDGFRB (platelet derived growth factor receptor beta)
- CALCR (calcitonin receptor)
- TRAT1 (T cell receptor associated transmembrane adaptor 1)
- PLCG2 (phospholipase C gamma 2)
- JPT2 (Jupiter microtubule associated homolog 2)
- SLA2 (Src like adaptor 2)
- IAPP (islet amyloid polypeptide)
- GBP1 (guanylate binding protein 1)
- MAPT (microtubule associated protein tau)
- P2RX2 (purinergic receptor P2X 2)
- HTT (huntingtin)
- BST1 (bone marrow stromal cell antigen 1)
- ITPR1 (inositol 1,4,5-trisphosphate receptor type 1)
- CALM2 (calmodulin 2)
- NMUR2 (neuromedin U receptor 2)
- EDN1 (endothelin 1)
- CD22 (CD22 molecule)

Set: Regulation of Calcium-Mediated Signaling (GO:0050848)
